Organism: Mus musculus
Source: miEAA, miRTarBase mature

microRNAs (1):
- mmu-miR-124-3p

microRNA set: Vps37d
